# GOMF_POTASSIUM_CHANNEL_INHIBITOR_ACTIVITY

Organism: Homo sapiens
Source: MSigDB 2026.2.Hs, GO molecular function

potassium channel inhibitor activity

Members (12):
- CAV1 (caveolin 1)
- CAV3 (caveolin 3)
- ENSA (endosulfine alpha)
- KCNE4 (potassium voltage-gated channel subfamily E regulatory subunit 4)
- KCNK2 (potassium two pore domain channel subfamily K member 2)
- NEDD4 (NEDD4 E3 ubiquitin protein ligase)
- NEDD4L (NEDD4 like E3 ubiquitin protein ligase)
- PRKACA (protein kinase cAMP-activated catalytic subunit alpha)
- PRKACB (protein kinase cAMP-activated catalytic subunit beta)
- PRKACG (protein kinase cAMP-activated catalytic subunit gamma)
- RASA1 (RAS p21 protein activator 1)
- WWP2 (WW domain containing E3 ubiquitin protein ligase 2)

Exact source: GO:0019870
